microRNA set: nuclear telomere cap complex
Species: Homo sapiens
Database: miEAA, miRPathDB GO Cellular component mature

microRNAs (4):
hsa-miR-100-5p, hsa-miR-1296-5p, hsa-miR-2909, hsa-miR-3158-3p
